Organism: Bos taurus
Source: Gene Ontology annotations
Aspect: molecular function
Evidence codes: IBA biological aspect of ancestor; IEA electronic annotation; ISS sequence or structural similarity

Genes annotated directly (4):
- CEP43 (centrosomal protein 43): enables, IEA
- IBTK: enables, IBA; IEA
- PTPRC (protein tyrosine phosphatase receptor type C): enables, IEA
- RACK1 (receptor for activated C kinase 1): enables, ISS

Further genes annotated to more specific terms (2):
HYAL2, PTPRB

GO term: protein tyrosine kinase inhibitor activity
Stops, prevents or reduces the activity of a protein tyrosine kinase.
Identifier: GO:0030292
Parent terms: is a protein kinase inhibitor activity
Child terms with annotated genes: transmembrane receptor protein tyrosine kinase inhibitor activity (1); receptor signaling protein tyrosine kinase inhibitor activity (1)
